Gene list: CALU6 LUNG
Species: Homo sapiens
Database: Enrichr library Cancer Cell Line Encyclopedia
Set type: genes highly expressed in a cancer cell line relative to other lines
Resource: https://portals.broadinstitute.org/ccle/home

Genes (78):
- CACNA2D4 (calcium voltage-gated channel auxiliary subunit alpha2delta 4)
- SUGT1 (SGT1 assembly cochaperone of MIS12 kinetochore complex)
- PCSK1 (proprotein convertase subtilisin/kexin type 1)
- NR1H3 (nuclear receptor subfamily 1 group H member 3)
- STX1B (syntaxin 1B)
- LOC100505820
- PIGS (phosphatidylinositol glycan anchor biosynthesis class S)
- CDK15 (cyclin dependent kinase 15)
- HMGCS2 (3-hydroxy-3-methylglutaryl-CoA synthase 2)
- KAZALD1 (Kazal type serine peptidase inhibitor domain 1)
- SBSPON (somatomedin B and thrombospondin type 1 domain containing)
- UNC13A (unc-13 homolog A)
- WDFY2 (WD repeat and FYVE domain containing 2)
- HOXA6 (homeobox A6)
- SHISA3 (shisa family member 3)
- MAGEB2 (MAGE family member B2)
- POU6F2 (POU class 6 homeobox 2)
- NEURL2 (neuralized E3 ubiquitin protein ligase 2)
- MAPK8IP2 (mitogen-activated protein kinase 8 interacting protein 2)
- CRYGN (crystallin gamma N)
- LTB4R2 (leukotriene B4 receptor 2)
- KLRC3 (killer cell lectin like receptor C3)
- SLC1A7 (solute carrier family 1 member 7)
- LOC100192378
- CDH12 (cadherin 12)
- REN (renin)
- HS6ST3 (heparan sulfate 6-O-sulfotransferase 3)
- CLEC2L (C-type lectin domain family 2 member L)
- LOC100506289
- CRH (corticotropin releasing hormone)
- HYAL4 (hyaluronidase 4)
- LIPE (lipase E, hormone sensitive type)
- SERPINF1 (serpin family F member 1)
- FLJ13224 (uncharacterized LOC79857)
- LOC284804
- LOC285095
- VGF (VGF nerve growth factor inducible)
- HAPLN2 (hyaluronan and proteoglycan link protein 2)
- TMEM145 (transmembrane protein 145)
- FOXL1 (forkhead box L1)
- SLC5A12 (solute carrier family 5 member 12)
- KLF12 (KLF transcription factor 12)
- TSPYL3 (TSPY like 3)
- AP3B2 (adaptor related protein complex 3 subunit beta 2)
- CCDC152 (coiled-coil domain containing 152)
- LINC00324 (long independently transcribed non-coding RNA 324)
- LYPD6B (LY6/PLAUR domain containing 6B)
- TRIL (TLR4 interactor with leucine rich repeats)
- LOC100507410
- BMP5 (bone morphogenetic protein 5)
- LOC100506497
- WDR25 (WD repeat domain 25)
- FABP4 (fatty acid binding protein 4)
- UBAC2-AS1 (UBAC2 antisense RNA 1)
- LOC400643
- HCAR1 (hydroxycarboxylic acid receptor 1)
- TFF2 (trefoil factor 2)
- MCF2 (MCF.2 cell line derived transforming sequence)
- TRPV2 (transient receptor potential cation channel subfamily V member 2)
- PCK1 (phosphoenolpyruvate carboxykinase 1)
- INSL6 (insulin like 6)
- RGS1 (regulator of G protein signaling 1)
- XK (X-linked Kx blood group antigen, Kell and VPS13A binding protein)
- PRSS21 (serine protease 21)
- GPR20 (G protein-coupled receptor 20)
- HOXA7 (homeobox A7)
- MAGI1 (membrane associated guanylate kinase, WW and PDZ domain containing 1)
- SLC38A4 (solute carrier family 38 member 4)
- NOS3 (nitric oxide synthase 3)
- PDE8B (phosphodiesterase 8B)
- FOXR1 (forkhead box R1)
- C7 (complement C7)
- NDST4 (N-deacetylase and N-sulfotransferase 4)
- SERPIND1 (serpin family D member 1)
- TMIGD2 (transmembrane and immunoglobulin domain containing 2)
- LINC00326 (long independently transcribed non-coding RNA 326)
- WDR86 (WD repeat domain 86)
- CPLX1 (complexin 1)
